microRNA set: regulation of histone H3-K9 methylation (GO:0051570)
Species: Rattus norvegicus
Database: miEAA, GO Annotations indirect mature

microRNAs (1):
rno-miR-132-3p
